Organism: Homo sapiens
Source: GeneSigDB
Tissue: Myopathy
Study organism: Human
Platform: affy_U133A
Source paper: PMID 18723858, Table31

Genes (54):
ATP5F1E HSPD1 MRPL13 IDH1 TXNDC15 ALDH5A1 OXSM COX6C ATP6V1G1 HADH CYB5B NDUFB6 MRPL15 LYRM4 CKB MAOB VDAC3 ALOX15 SLC25A5 MRPS11P1 PDHX SDHC SLC25A51 HSPA9 UCP3
ALDH1A1 PPP2CA NDUFB8 MRPS18B CYBA CTA-714B7.6 ATP5IF1 ERG28 MRPS31 SQOR NDUFA1 ETFA MTX2 MRPS33 NDUFB2 SUOX C1QBP COX4I1 ATP5PD TIMM17A TMX2 NIPSNAP2 COX7A2 DLAT HSD17B12
UQCRQ MTIF2 SDHD BNIP3

Signature: Myopathy_Eisenberg08_56genes
Table 3. Mitochondria-related transcripts differently expressed in hereditary inclusion body myopathy (HIBM); 56 transcripts  representing 18.6% of the overall differentially expressed mRNAs of known function  were found to encode for proteins implicated in various mitochondrial processes
